# ERK5 cascade (GO:0070375)

Organism: Homo sapiens
Source: miEAA, GO Annotations indirect mature

microRNAs (8):
hsa-miR-155-5p, hsa-miR-30a-3p, hsa-miR-1-3p, hsa-miR-19a-3p, hsa-miR-21-5p, hsa-miR-19b-3p, hsa-miR-335-5p, hsa-miR-132-3p
